Organism: Homo sapiens
Source: Harmonizome dataset Phosphosite Textmining Biological Term Annotations
Set type: biological term
Association: protein-biological term associations by occurrence of biological term in abstracts of publications describing phosphosite on protein
Measurement: association by text-mining

Genes (275):
ABI1 ABL1 AKAP12 AKT1 AMPH ANAPC1 APC APLP1 APLP2 APP AR ARHGEF2 ATF2 ATM ATR AURKA AVEN BAD BARD1 BCL2 BCL2L1 BCL2L11 BCLAF1 BIRC5 BLM
BRCA1 BTG1 BTG2 BUB1 BUB1B CABLES1 CALD1 CASP2 CASP8 CASP9 CC2D1A CCNA2 CCNB1 CCNE1 CCNE2 CDC25A CDC25B CDC25C CDC27 CDC42 CDC6 CDCA5 CDCA8 CDK1 CDK2
CDK3 CDK4 CDK6 CDK7 CDK9 CDKN1A CDKN1B CEBPB CEP55 CHEK1 CHEK2 CILK1 CKAP2 CLASP2 CLIP1 CREM CSNK2A1 CSNK2B CTNNB1 CUEDC2 CUX1 DCK DCLRE1C DCTN1 DDX3X
DLG1 DLGAP5 DNM1L DNM2 DNMT1 DUT DYNC1LI1 E2F1 E2F4 E2F5 ECT2 EEF1D EEF2 EEF2K EGFR EIF4EBP1 ELAVL1 EPB41 ERBB2 ESPL1 ESR1 EZH2 FANCG FBXO5 FEN1
FLNA FLT3 FOXK2 FOXM1 FOXO1 GOLGA2 GORASP1 GSK3B H1-5 H2AX H3-3A H3C1 HELB HEXIM1 HIRA HMGA1 HMGA2 HSPB1 ID2 ID3 IL16 INCA1 INCENP ITGB3 ITGB3BP
ITPR1 JUN JUNB KIF11 KIF20B KIF22 KIF23 KIF2C KMT2E KMT5A KRT6C KRT8 LATS1 LATS2 LBR LDLRAP1 LMNA LMNB1 MAP2K1 MAP2K2 MAP2K4 MAP2K6 MAP3K20 MAP3K5 MAP4
MAPK1 MAPK14 MAPK3 MAPK6 MAPK8 MAPK9 MAPKAPK2 MAPT MARK3 MCL1 MCM2 MCM3 MCM4 MDM4 MYBL2 MYOD1 NBN NCAPD3 NCAPG NCAPH NCF1 NCOA3 NDE1 NDEL1 NEDD1
NEK11 NIFK NINL NPAT NPM1 NR3C1 NSFL1C NUCLEOLIN NUP98 NUSAP1 ODF2 PAK1 PARN PGR PIK3C2A PIN1 PITPNM1 PKMYT1 PKN1 PLEC PLK1 POLR2A POU1F1 PPP1CA PPP1R12A
PPP1R13L PPP1R1A PPP1R1B PPP2R5D PRC1 PRDX1 PRKCB PSRC1 PTPN1 PTTG2 RAB4A RAB5A RAB5B RAD17 RAD50 RAD9A RALA RB1 RBL1 RBL2 RCC1 RGCC RPA2 RPS6 RPS6KB1
RRM2 RTN4 RUNX1 RUNX2 SF3B1 SGO1 SIRT1 SIRT2 SKP2 SLBP SMAD3 SMC1A SP1 SQSTM1 SRC SREBF1 STAG2 STAT3 STIP1 STMN1 STT3A TCF3 TERF1 TEX14 TFPT
TH TK1 TLK1 TOP1 TOP2A TP53 TP53BP1 TP73 TRIM28 TSC1 TUBB TUBGCP6 UBA1 UBE2A UBE2I UBTF UBXN2B UHRF1 UIMC1 VCPIP1 VIM WEE1 WEE2 WWC1 ZC3HC1

Gene set: cdc2-protein-kinase
